Organism: Homo sapiens
Source: Harmonizome dataset GeneRIF Biological Term Annotations
Set type: biological term
Association: gene-biological term associations from literature-supported statements describing functions of genes
Measurement: association by literature curation

Genes (9):
AKT1, GABBR1, GSK3A, GSK3B, LEP, MTA1, PDX1, PRKDC, WNT1

Gene list: aktgsk3
